Organism: Rattus norvegicus
Source: miEAA, GO Annotations indirect mature

microRNAs (1):
rno-miR-200a-3p

microRNA set: ascending aorta morphogenesis (GO:0035910)
